GO term: positive regulation of phosphatase activity
Species: Candida tropicalis MYA-3404
Database: Gene Ontology annotations
Description: Any process that increases the rate or frequency of phosphatase activity. Phosphatases catalyze the hydrolysis of phosphoric monoesters, releasing inorganic phosphate.
Identifier: GO:0010922
Parent terms: is a regulation of phosphatase activity; is a positive regulation of dephosphorylation; is a positive regulation of hydrolase activity
Aspect: biological process
Evidence codes: IEA electronic annotation

Genes annotated directly (2):
- PHO81 (Pho81p): acts upstream of or within, IEA
- PHO4 (phosphate-sensing transcription factor): acts upstream of or within, IEA
